# L-serine transmembrane transporter activity

Organism: Candida parapsilosis CDC317
Source: Gene Ontology annotations
Aspect: molecular function
Evidence codes: IEA electronic annotation

Enables the transfer of L-serine from one side of a membrane to the other. L-serine is the L-enantiomer of 2-amino-3-hydroxypropanoic acid.

Genes annotated directly (1):
- CPAR2_808640 (uncharacterized protein): enables, IEA

Identifier: GO:0015194
Parent terms: is a L-amino acid transmembrane transporter activity
